X-linked severe congenital neutropenia
Xenopus tropicalis, Alliance of Genome Resources disease annotations

A severe congenital neutropenia that has material basis in hemizygous activating mutation in WAS on chromosome Xp11.23.

Identifier: DOID:0112128
Synonyms: SCNX; XLN
Parent terms: is a severe congenital neutropenia; is a X-linked recessive disease
Evidence codes: IEA electronic annotation

Associated genes (1):
- was (WASP actin nucleation promoting factor): implicated via orthology, IEA based on WAS (Hsa)
